Organism: Mus musculus
Source: Mouse Genome Informatics, Mammalian Phenotype annotations of single-gene genotypes

Genes whose perturbation gives this phenotype (3):
- Shank3 (SH3 and multiple ankyrin repeat domains 3): Shank3<tm1.1Cya>/Shank3<tm1.1Cya> PMID:31275112
- Lrrc4b (leucine rich repeat containing 4B): Lrrc4b<tm1Lex>/Lrrc4b<tm1Lex> PMID:31166939
- Mecp2 (methyl CpG binding protein 2): Mecp2<tm1.1Joez>/Y PMID:22119903

Phenotype: abnormal brain alpha wave pattern
any anomaly in the standard pattern of rhythmic and rapid fluctuation of electrical potential in the 8-12 or 13 Hz range between parts of the brain, often visualized on an electroencephalogram (EEG)
Identifier: MP:0014621
Synonyms: abnormal alpha oscillations; abnormal alpha waveform
Parent terms: is a abnormal brain wave pattern
